negative regulation of alpha-beta T cell differentiation
Gallus gallus, Gene Ontology annotations

Any process that stops, prevents, or reduces the frequency, rate or extent of alpha-beta T cell differentiation.

Identifier: GO:0046639
Synonyms: down regulation of alpha-beta T cell differentiation; down-regulation of alpha-beta T cell differentiation; downregulation of alpha-beta T cell differentiation; negative regulation of alpha-beta T lymphocyte differentiation; negative regulation of alpha-beta T-cell differentiation; negative regulation of alpha-beta T-lymphocyte differentiation
Parent terms: is a negative regulation of T cell differentiation; is a negative regulation of alpha-beta T cell activation; is a regulation of alpha-beta T cell differentiation
Regulates: negatively regulates alpha-beta T cell differentiation
Child terms with annotated genes: negative regulation of CD4-positive, alpha-beta T cell differentiation (9); negative regulation of CD8-positive, alpha-beta T cell differentiation (1)
Aspect: biological process
Evidence codes: IEA electronic annotation

Genes annotated directly (2):
- IHH (indian hedgehog): involved in, IEA
- GLI3 (GLI family zinc finger 3): involved in, IEA

Further genes annotated to more specific terms (10):
ANXA1, ASCL2, JAK3, LOXL3, RC3H1, RC3H2, RUNX3, TBX21, ZBTB7B, ZC3H12A
